Gene set: somatotroph
Species: Homo sapiens
Database: Harmonizome dataset GeneRIF Biological Term Annotations
Set type: biological term
Association: gene-biological term associations from literature-supported statements describing functions of genes
Measurement: association by literature curation

Genes (9):
CDH1, CTBP1, ESRP1, GH1, GHR, GHRL, GNAS, IL6, RASSF3
